Organism: Gallus gallus
Source: Gene Ontology annotations
Aspect: cellular component
Evidence codes: IEA electronic annotation

Genes annotated directly (1):
- YAP1 (Yes associated protein 1): part of, IEA

GO term: TEAD-YAP complex
A transcription factor complex that is composed of the one DNA binding protein of the TEAD family and the transcriptional coactivator YAP.
Identifier: GO:0140552
Parent terms: is a RNA polymerase II transcription regulator complex
